Organism: Caenorhabditis elegans
Source: WormBase development annotations

Genes expressed at this stage (5):
- mup-4 (Transmembrane matrix receptor MUP-4): WBPaper00060366
- let-4 (Leucine-rich repeat-containing protein let-4): WBPaper00060366
- ser-4 (G-protein coupled receptors family 1 profile domain-containing protein): WBPaper00054725
- nhr-85 (Nuclear hormone receptor family member nhr-85): WBPaper00066094
- dmd-9 (DM domain-containing protein): WBPaper00064718

Genes expressed at this stage: WBPaper00046933 (6):
best-13 cdh-3 ceh-2 daf-6 egl-17 egl-26

Life stage: L4.9 larva Ce
The tenth sub-stage of the L4 larva. The vulval lumen is completely collapsed. At 20 Centigrade: 42.8 hours after hatching, 8.8 hours from the L3-to-L4 molt.
Identifier: WBls:0000692
Parent terms: is a occurrent; is a C. elegans life stage occurring during L4 larval stage; part of L4 larva Ce
